TORC1 signaling (GO:0038202)
Mus musculus, miEAA, GO Annotations indirect mature

microRNAs (29):
mmu-miR-666-3p mmu-miR-99b-5p mmu-miR-188-5p mmu-miR-344d-3p mmu-miR-1199-5p mmu-miR-362-3p mmu-miR-9-5p mmu-miR-350-3p mmu-miR-532-3p mmu-miR-20b-5p mmu-miR-344e-3p mmu-miR-466f-3p mmu-miR-410-3p mmu-miR-883b-3p mmu-miR-20a-5p mmu-miR-106a-5p mmu-miR-466i-3p mmu-miR-883a-5p mmu-miR-883a-3p mmu-miR-329-3p mmu-miR-412-5p mmu-miR-1894-5p mmu-miR-17-5p mmu-miR-93-5p mmu-miR-370-3p
mmu-miR-7a-5p mmu-miR-15a-5p mmu-miR-106b-5p mmu-miR-3473c
